Relations of Homo sapiens ARHGAP19 in curated interaction databases, through Pathway Commons

ARHGAP19 interacts with ATP5F1C (IntAct/BioGRID) [PMID 32203420]; ATP5IF1 (BioGRID) [PMID 32203420]; ATP5PD (BioGRID) [PMID 32203420]; ATXN3 (IntAct/BioGRID/HPRD) [PMID 16713569, 32814053]; CALM1 (BioGRID) [PMID 35271311]; CALM2 (BioGRID) [PMID 35271311]; CALM3 (BioGRID) [PMID 35271311]; CBY1 (IntAct/BioGRID) [PMID 27173435]; CCDC50 (IntAct/BioGRID) [PMID 32203420]; CCT8L2 (BioGRID) [PMID 33961781]; CIRBP (BioGRID) [PMID 32203420]; CPSF1 (IntAct/BioGRID) [PMID 32203420]; DCAF16 (IntAct/BioGRID) [PMID 28514442, 33961781]; DDOST (IntAct/BioGRID) [PMID 32203420]; DDX39A (BioGRID) [PMID 32203420]; DEFA5 (IntAct/BioGRID) [PMID 28514442, 33961781]; DVL2 (BioGRID) [PMID 34299191]; EBNA1BP2 (BioGRID) [PMID 32203420]; ELAVL1 (BioGRID) [PMID 19322201]; ERBIN (IntAct/BioGRID) [PMID 28514442]; FHIT (IntAct/BioGRID) [PMID 28514442, 33961781]; GANAB (IntAct/BioGRID) [PMID 32203420]; HACD3 (IntAct/BioGRID) [PMID 32203420]; HAX1 (BioGRID) [PMID 32203420]; HNRNPCL2 (BioGRID) [PMID 33961781].
ARHGAP19 interacts with IKZF5 (IntAct/BioGRID) [PMID 28514442, 33961781]; LBR (IntAct/BioGRID) [PMID 32203420]; LRP2 (IntAct/BioGRID) [PMID 28514442, 33961781]; LRRC47 (BioGRID) [PMID 22939629]; LYN (BioGRID) [PMID 23503679]; MRPL16 (IntAct/BioGRID) [PMID 32203420]; NSRP1 (BioGRID) [PMID 32203420]; NUP205 (IntAct/BioGRID) [PMID 32203420]; NUP93 (IntAct/BioGRID) [PMID 32203420]; OGT (BioGRID) [PMID 32994395]; PGRMC1 (IntAct/BioGRID) [PMID 32203420]; PRKCSH (BioGRID) [PMID 32203420]; PRNP (BioGRID) [PMID 36543142]; RASA3 (BioGRID) [PMID 22939629]; RBBP7 (IntAct/BioGRID) [PMID 32203420]; RBM39 (BioGRID) [PMID 32203420]; RHOA (BioGRID) [PMID 32203420]; RNF41 (IntAct/BioGRID) [PMID 28514442, 33961781]; S100A2 (BioGRID) [PMID 33961781]; S100A9 (BioGRID) [PMID 32203420]; SERPINH1 (IntAct/BioGRID) [PMID 32203420]; SFN (IntAct/BioGRID) [PMID 36931259]; SFXN1 (IntAct/BioGRID) [PMID 32203420]; SNRPE (BioGRID) [PMID 32203420]; SNRPF (BioGRID) [PMID 32203420].
ARHGAP19 interacts with SSBP1 (BioGRID) [PMID 32203420]; SURF4 (BioGRID) [PMID 32203420]; SYNJ2BP (BioGRID) [PMID 31536960]; TDRKH (IntAct/BioGRID) [PMID 28514442, 33961781]; TMED10 (BioGRID) [PMID 35271311]; YWHAB (IntAct/BioGRID) [PMID 28514442, 33961781]; YWHAE (IntAct/BioGRID) [PMID 36931259]; YWHAG (IntAct/BioGRID) [PMID 28514442, 33961781, 35271311, 36931259]; YWHAH (IntAct/BioGRID) [PMID 28514442, 33961781, 36931259]; YWHAQ (IntAct/BioGRID) [PMID 28514442, 33961781, 36931259]; YWHAZ (IntAct/BioGRID) [PMID 36931259]; ZRANB1 (BioGRID) [PMID 35944360].